Organism: Rattus norvegicus
Source: Gene Ontology annotations
Aspect: biological process
Evidence codes: IEA electronic annotation; ISO sequence orthology

Genes annotated directly (3):
- Cntnap2 (contactin associated protein 2): involved in, IEA; ISO
- Foxp2 (forkhead box P2): acts upstream of or within, ISO
- Kiaa0319 (KIAA0319 homolog): acts upstream of or within, ISO

Genes annotated directly: involved in, ISO (5):
- Shank3 (SH3 and multiple ankyrin repeat domains 3)
- Htt (huntingtin)
- Nrxn2 (neurexin 2)
- Stra6 (signaling receptor and transporter of retinol STRA6)
- Nrxn1 (neurexin 1)

GO term: vocal learning
A behavioral process whose outcome is a relatively long-lasting behavioral change whereby an organism modifies innate vocalizations to imitate sounds produced by others.
Identifier: GO:0042297
Parent terms: is a auditory behavior; is a imitative learning; is a learned vocalization behavior or vocal learning
